GO term: male germ cell nucleus
Species: Sus scrofa
Database: Gene Ontology annotations
Description: The nucleus of a male germ cell, a reproductive cell in males.
Identifier: GO:0001673
Synonyms: male germ-cell nucleus
Parent terms: is a germ cell nucleus
Aspect: cellular component
Evidence codes: IBA biological aspect of ancestor; IEA electronic annotation

Genes annotated directly (2):
- SYCP1 (synaptonemal complex protein 1): is active in, IBA | located in, IEA
- TNP1 (transition protein 1): is active in, IBA

Genes annotated directly: located in, IEA (8):
- H2AX (H2A.X variant histone)
- REC8 (REC8 meiotic recombination protein)
- RPA1 (replication protein A1)
- STAG3 (STAG3 cohesin complex component)
- TCFL5 (transcription factor like 5)
- TERF2 (telomeric repeat binding factor 2)
- TOPBP1 (DNA topoisomerase II binding protein 1)
- TRIP13 (thyroid hormone receptor interactor 13)
